Thyroid_gland (part 1 of 4)
Homo sapiens, Enrichr library Jensen TISSUES

Set type: genes or proteins expressed in a tissue or cell type
Resource: http://tissues.jensenlab.org/

Genes (13637):
61E3 A-575C2 A1BG A1CF A2A3Q1 A2BGT6 A2M A4D104 A4D251 A4GALT A6NFM0 A8MUH5 A8MW02 A8MZ04 AAAS AACS AADAC AADAT AAGAB AAK1 AAMDC AAMP AANAT AAR2 AARS1
AARS2 AASDH AASDHPPT AASS AATF ABAT ABCA1 ABCA10 ABCA13 ABCA2 ABCA3 ABCA5 ABCA6 ABCA7 ABCA8 ABCA9 ABCB1 ABCB10 ABCB7 ABCB8 ABCB9 ABCC1 ABCC10 ABCC3 ABCC4
ABCC5 ABCC6 ABCC8 ABCC9 ABCD1 ABCD3 ABCD4 ABCE1 ABCF1 ABCF2 ABCF3 ABCG1 ABCG2 ABHD1 ABHD10 ABHD11 ABHD12 ABHD13 ABHD14B ABHD15 ABHD16B ABHD17A ABHD17B ABHD17C ABHD18
ABHD2 ABHD3 ABHD4 ABHD5 ABHD6 ABHD8 ABI1 ABI2 ABI3 ABI3BP ABITRAM ABL1 ABL2 ABLIM1 ABLIM2 ABLIM3 ABR ABRACL ABRAXAS1 ABRAXAS2 ABT1 ABTB1 ABTB3 AC002321 AC026703
AC115618 ACAA1 ACAA2 ACACA ACACB ACAD10 ACAD11 ACAD8 ACAD9 ACADL ACADM ACADS ACADSB ACADVL ACAP1 ACAP2 ACAP3 ACAT1 ACAT2 ACBD3 ACBD4 ACBD5 ACBD6 ACBD7 ACCS
ACD ACE ACE2 ACER2 ACER3 ACIN1 ACKR1 ACKR2 ACKR3 ACLY ACO1 ACO2 ACOT1 ACOT11 ACOT12 ACOT13 ACOT2 ACOT7 ACOT8 ACOT9 ACOX1 ACOX2 ACOX3 ACP1 ACP2
ACP3 ACP5 ACP6 ACP7 ACRBP ACSF2 ACSF3 ACSL1 ACSL3 ACSL4 ACSL5 ACSM3 ACSM5 ACSS1 ACSS2 ACSS3 ACTA1 ACTA2 ACTB ACTC1 ACTG1 ACTG2 ACTL6A ACTL7A ACTL8
ACTL9 ACTMAP ACTN1 ACTN2 ACTN4 ACTR10 ACTR1A ACTR1B ACTR2 ACTR3 ACTR3B ACTR3C ACTR5 ACTR6 ACTR8 ACTRT2 ACTRT3 ACVR1 ACVR1B ACVR2A ACVRL1 ACY1 ACYP1 ACYP2 ADA
ADA2 ADAM10 ADAM15 ADAM17 ADAM19 ADAM2 ADAM22 ADAM28 ADAM32 ADAM33 ADAM7 ADAM8 ADAM9 ADAMTS1 ADAMTS10 ADAMTS12 ADAMTS13 ADAMTS15 ADAMTS18 ADAMTS19 ADAMTS2 ADAMTS3 ADAMTS4 ADAMTS5 ADAMTS7
ADAMTS9 ADAMTSL2 ADAMTSL3 ADAMTSL4 ADAP2 ADAR ADARB1 ADAT1 ADAT2 ADAT3 ADCK1 ADCK2 ADCK5 ADCY1 ADCY10 ADCY3 ADCY4 ADCY5 ADCY6 ADCY7 ADCY9 ADCYAP1R1 ADD1 ADD2 ADD3
ADGRA2 ADGRA3 ADGRB2 ADGRD1 ADGRE1 ADGRE2 ADGRE5 ADGRF1 ADGRF4 ADGRF5 ADGRG1 ADGRG2 ADGRG6 ADGRL1 ADGRL2 ADGRL4 ADGRV1 ADH1A ADH1B ADH4 ADH5 ADHFE1 ADI1 ADIPOR1 ADIPOR2
ADIRF ADISSP ADK ADM ADM2 ADNP ADNP2 ADO ADORA1 ADORA3 ADPGK ADPRH ADPRM ADPRS ADRA2C ADRM1 ADSL ADSS1 ADSS2 AEBP1 AEBP2 AEN AF131215 AFAP1 AFAP1L1
AFAP1L2 AFDN AFF1 AFF3 AFF4 AFG1L AFG2A AFG2B AFG3L2 AFMID AFTPH AGA AGAP1 AGAP3 AGAP4 AGAP5 AGAP6 AGBL2 AGBL3 AGBL4 AGBL5 AGFG1 AGFG2 AGGF1 AGK
AGL AGO1 AGO2 AGO3 AGO4 AGPAT1 AGPAT2 AGPAT3 AGPAT4 AGPAT5 AGPS AGR2 AGR3 AGRN AGRP AGT AGTPBP1 AGTR1 AGTRAP AGXT2 AHCTF1 AHCY AHCYL1 AHCYL2 AHDC1
AHI1 AHNAK AHNAK2 AHR AHSA1 AHSA2P AIDA AIF1L AIFM1 AIFM2 AIG1 AIMP1 AIMP2 AIP AIRE AIRIM AJUBA AK096379 AK1 AK2 AK3 AK4 AK5 AK7 AK8
AK9 AKAP1 AKAP10 AKAP11 AKAP12 AKAP13 AKAP17A AKAP19 AKAP3 AKAP6 AKAP7 AKAP8 AKAP8L AKAP9 AKIP1 AKIRIN1 AKIRIN2 AKNA AKR1A1 AKR1B1 AKR1C1 AKR1C2 AKR1C3 AKR1C8 AKR1E2
AKR7A2 AKT1 AKT1S1 AKT2 AKT3 AKTIP AL137798 AL354898 AL583828 AL592170 ALAD ALAS1 ALB ALCAM ALDH16A1 ALDH18A1 ALDH1A1 ALDH1A2 ALDH1A3 ALDH1B1 ALDH1L1 ALDH1L2 ALDH2 ALDH3A2 ALDH4A1
ALDH5A1 ALDH6A1 ALDH7A1 ALDH8A1 ALDH9A1 ALDOA ALDOC ALG1 ALG10 ALG10B ALG12 ALG13 ALG14 ALG1L1P ALG2 ALG3 ALG5 ALG6 ALG8 ALG9 ALK ALKAL1 ALKBH1 ALKBH2 ALKBH3
ALKBH4 ALKBH5 ALKBH6 ALKBH7 ALKBH8 ALMS1 ALOX12 ALOX5 ALOX5AP ALPK1 ALPK2 ALPK3 ALPL ALS2 ALS2CL ALX1 ALYREF AMACR AMBRA1 AMD1 AMDHD2 AMER1 AMFR AMH AMIGO1
AMIGO2 AMIGO3 AMMECR1 AMMECR1L AMN AMN1 AMOT AMOTL1 AMOTL2 AMPD2 AMPD3 AMT AMY1A AMY2A AMY2B AMZ2 ANAPC1 ANAPC10 ANAPC11 ANAPC13 ANAPC15 ANAPC16 ANAPC2 ANAPC4 ANAPC5
ANAPC7 ANG ANGEL1 ANGEL2 ANGPT1 ANGPT2 ANGPTL1 ANGPTL2 ANGPTL4 ANK2 ANK3 ANKAR ANKEF1 ANKFY1 ANKH ANKHD1 ANKIB1 ANKLE2 ANKMY1 ANKMY2 ANKRA2 ANKRD10 ANKRD11 ANKRD12 ANKRD13A
ANKRD13B ANKRD13C ANKRD13C-DT ANKRD13D ANKRD16 ANKRD17 ANKRD18A ANKRD18B ANKRD2 ANKRD20A1 ANKRD23 ANKRD24 ANKRD26 ANKRD27 ANKRD28 ANKRD29 ANKRD30B ANKRD31 ANKRD34A ANKRD34B ANKRD34C ANKRD35 ANKRD36 ANKRD36C ANKRD37
ANKRD39 ANKRD40 ANKRD42 ANKRD44 ANKRD46 ANKRD49 ANKRD50 ANKRD52 ANKRD53 ANKRD54 ANKRD6 ANKRD61 ANKRD62 ANKS1A ANKS1B ANKS3 ANKS6 ANKZF1 ANLN ANO1 ANO10 ANO2 ANO5 ANO6 ANO7
ANO8 ANO9 ANOS1 ANP32A ANP32B ANP32E ANPEP ANTKMT ANTXR1 ANTXR2 ANXA1 ANXA11 ANXA2 ANXA3 ANXA4 ANXA5 ANXA6 ANXA7 ANXA9 AOAH AOC1 AOC3 AOPEP AOX1 AP1AR
AP1B1 AP1G1 AP1G2 AP1M1 AP1M2 AP1S1 AP1S2 AP1S3 AP2A1 AP2A2 AP2B1 AP2M1 AP2S1 AP3B1 AP3B2 AP3D1 AP3M1 AP3M2 AP3S1 AP4B1 AP4E1 AP4M1 AP4S1 AP5M1 AP5S1
AP5Z1 APAF1 APBA1 APBA2 APBA3 APBB1 APBB2 APBB3 APC APC2 APCDD1 APEH APEX1 APEX2 APH1A APH1B API5 APIP APLF APLN APLNR APLP1 APLP2 APMAP APOA4
APOBEC3C APOBEC3G APOC1 APOC2 APOD APOE APOL1 APOL2 APOL3 APOL6 APOLD1 APOO APOOL APP APPBP2 APPL1 APPL2 APRT APTX AQP1 AQP4 AQP7 AQR AR ARAF
ARAP1 ARAP2 ARAP3 ARB2A ARCN1 AREG AREL1 ARF1 ARF3 ARF4 ARF5 ARF6 ARFGAP1 ARFGAP2 ARFGAP3 ARFGEF1 ARFGEF2 ARFGEF3 ARFIP1 ARFIP2 ARFRP1 ARG2 ARGFX ARGLU1 ARHGAP1
ARHGAP10 ARHGAP11A ARHGAP11B ARHGAP12 ARHGAP15 ARHGAP17 ARHGAP18 ARHGAP19 ARHGAP20 ARHGAP21 ARHGAP22 ARHGAP23 ARHGAP24 ARHGAP25 ARHGAP26 ARHGAP28 ARHGAP29 ARHGAP30 ARHGAP31 ARHGAP32 ARHGAP33 ARHGAP35 ARHGAP39 ARHGAP4 ARHGAP42
ARHGAP44 ARHGAP45 ARHGAP5 ARHGAP6 ARHGAP9 ARHGDIA ARHGDIB ARHGEF1 ARHGEF10 ARHGEF10L ARHGEF11 ARHGEF12 ARHGEF15 ARHGEF16 ARHGEF17 ARHGEF18 ARHGEF19 ARHGEF2 ARHGEF25 ARHGEF26 ARHGEF28 ARHGEF3 ARHGEF35 ARHGEF37 ARHGEF38
ARHGEF4 ARHGEF40 ARHGEF5 ARHGEF6 ARHGEF7 ARHGEF9 ARID1A ARID1B ARID2 ARID3B ARID4A ARID4B ARID5A ARID5B ARIH1 ARIH2 ARIH2OS ARK2C ARK2N ARL1 ARL10 ARL11 ARL13A ARL13B ARL14
ARL14EP ARL15 ARL16 ARL2 ARL2BP ARL3 ARL4A ARL4C ARL4D ARL5A ARL5B ARL6 ARL6IP1 ARL6IP4 ARL6IP5 ARL6IP6 ARL8A ARL8B ARLN ARMC1 ARMC10 ARMC2 ARMC3 ARMC5 ARMC6
ARMC7 ARMC8 ARMC9 ARMCX1 ARMCX2 ARMCX3 ARMCX4 ARMCX5 ARMCX6 ARMH1 ARMH3 ARMH4 ARNT ARNT2 ARPC1A ARPC2 ARPC3 ARPC4 ARPC5 ARPC5L ARPIN ARPP19 ARRB1 ARRB2 ARRDC1
ARRDC1-AS1 ARRDC2 ARRDC3 ARRDC4 ARRDC5 ARSA ARSB ARSD ARSG ARSH ARSI ARSJ ARSK ART4 ART5 ARTN ARV1 ARVCF AS3MT ASAH1 ASAH2 ASAH2B ASAP1 ASAP2 ASAP3
ASB1 ASB13 ASB15 ASB2 ASB3 ASB6 ASB7 ASB8 ASB9 ASCC1 ASCC2 ASCC3 ASCL4 ASF1A ASGR1 ASH1L ASH2L ASIC3 ASIC4 ASL ASMTL ASNS ASNSD1 ASPA ASPH
ASPHD2 ASPN ASPRV1 ASPSCR1 ASRGL1 ASS1 ASTE1 ASXL1 ASXL2 ATAD1 ATAD2 ATAD2B ATAD3A ATAD3B ATAD3C ATAT1 ATE1 ATF1 ATF2 ATF3 ATF4 ATF5 ATF6 ATF6B ATF7
ATF7IP ATF7IP2 ATG10 ATG101 ATG12 ATG13 ATG14 ATG16L1 ATG16L2 ATG2A ATG2B ATG3 ATG4A ATG4B ATG4C ATG4D ATG5 ATG7 ATG9A ATIC ATL1 ATL2 ATL3 ATM ATMIN
ATN1 ATOH8 ATOSA ATOSB ATOX1 ATP10A ATP10D ATP11A ATP11B ATP11C ATP13A1 ATP13A2 ATP13A3 ATP13A4 ATP13A5 ATP1A1 ATP1A1-AS1 ATP1A2 ATP1A3 ATP1B1 ATP1B2 ATP1B3 ATP23 ATP2A2 ATP2A3
ATP2B1 ATP2B4 ATP2C1 ATP2C2 ATP5F1A ATP5F1B ATP5F1C ATP5F1D ATP5F1E ATP5F1EP2 ATP5IF1 ATP5MC1 ATP5MC2 ATP5MC3 ATP5ME ATP5MF ATP5MG ATP5MJ ATP5MK ATP5PB ATP5PD ATP5PF ATP5PO ATP6AP1 ATP6AP1L
ATP6AP2 ATP6V0A1 ATP6V0A2 ATP6V0B ATP6V0C ATP6V0D1 ATP6V0E1 ATP6V0E2 ATP6V1A ATP6V1B2 ATP6V1C1 ATP6V1D ATP6V1E1 ATP6V1F ATP6V1G1 ATP6V1H ATP7A ATP8A1 ATP8A2 ATP8B1 ATP8B2 ATP8B3 ATP8B4 ATP9A ATP9B
ATPAF1 ATPAF2 ATPSCKMT ATR ATRAID ATRIP ATRN ATRNL1 ATRX ATXN1 ATXN10 ATXN1L ATXN2 ATXN2L ATXN3 ATXN7 ATXN7L1 ATXN7L2 ATXN7L3 AUH AUP1 AURKAIP1 AUTS2 AVEN AVIL
AVL9 AVPI1 AVPR1A AWAT1 AXIN1 AXIN2 AXL AZGP1 AZI2 AZIN1 AZIN2 B1AKH7 B1B108 B2M B3GALNT1 B3GALNT2 B3GALT2 B3GALT5 B3GALT5-AS1 B3GALT6 B3GAT1 B3GAT3 B3GLCT B3GNT1 B3GNT4
B3GNT5 B3GNT9 B4DLE8 B4DNW2 B4GALNT1 B4GALNT2 B4GALNT3 B4GALT1 B4GALT2 B4GALT3 B4GALT4 B4GALT5 B4GALT6 B4GALT7 B8ZZS3 B9A019 B9D1 B9D2 BAALC BABAM1 BACE1 BACE2 BACH1 BAD BAG1
BAG2 BAG3 BAG4 BAG5 BAG6 BAHCC1 BAHD1 BAIAP2 BAIAP2L1 BAK1 BANF1 BANF2 BANK1 BAP1 BASP1 BATF2 BAX BAZ1A BAZ1B BAZ2A BAZ2B BBC3 BBLN BBOF1 BBOX1
BBS1 BBS10 BBS12 BBS2 BBS4 BBS7 BBS9 BBX BCAM BCAP29 BCAP31 BCAR1 BCAR3 BCAS2 BCAS3 BCAS4 BCAT2 BCCIP BCDIN3D BCHE BCKDHA BCKDHB BCKDK BCL10 BCL11A
BCL2 BCL2L1 BCL2L11 BCL2L12 BCL2L13 BCL2L15 BCL2L2 BCL3 BCL6 BCL6B BCL7A BCL7B BCL7C BCL9 BCL9L BCLAF1 BCLAF3 BCO2 BCOR BCORL1 BCR BCS1L BDH1 BDH2 BDKRB2
BDP1 BECN1 BEND5 BEND7 BEST1 BET1 BET1L BEX1 BEX2 BEX3 BEX4 BEX5 BFAR BFSP1 BGN BHLHA15 BHLHE22 BHLHE40 BHLHE41 BHMT2 BICC1 BICD1 BICD2 BICDL1 BICDL2
BICRA BICRAL BID BIK BIN1 BIN2 BIN3 BIRC2 BIRC3 BIRC6 BIVM BKGD BLCAP BLMH BLNK BLOC1S1 BLOC1S2 BLOC1S3 BLOC1S4 BLOC1S6 BLTP1 BLTP2 BLTP3A BLTP3B BLVRA
BLVRB BLZF1 BMAL1 BMERB1 BMF BMI1 BMP1 BMP2 BMP2K BMP4 BMP6 BMP7 BMP8A BMP8B BMPR1A BMPR2 BMS1 BMX BNC2 BNIP1 BNIP2 BNIP3 BNIP3L BNIP5 BNIPL
BOC BOD1 BOD1L1 BOK BOLA1 BOLA2 BOLA3 BOLL BORA BORCS5 BORCS6 BORCS7 BPGM BPHL BPNT1 BPNT2 BPTF BRAF BRAP BRAT1 BRCA1 BRCC3 BRD1 BRD10 BRD2
BRD3 BRD4 BRD7 BRD8 BRD9 BRDT BRF1 BRF2 BRI3 BRI3BP BRICD5 BRINP2 BRINP3 BRIX1 BRMS1 BRMS1L BROX BRPF1 BRPF3 BRSK1 BRWD1 BRWD3 BSCL2 BSDC1 BSG
BSPRY BST1 BST2 BTAF1 BTBD1 BTBD10 BTBD19 BTBD2 BTBD3 BTBD6 BTBD7 BTBD8 BTBD9 BTC BTD BTF3 BTF3L4 BTG1 BTG2 BTG3 BTN2A1 BTN2A2 BTN3A1 BTN3A2 BTN3A3
BTNL3 BTNL9 BTRC BUB3 BUD13 BUD23 BUD31 BYSL BZW1 BZW2 C10orf120 C10orf55 C10orf62 C10orf67 C10orf88 C11orf24 C11ORF48 C11orf52 C11orf58 C11orf65 C11orf68 C11orf96 C12orf42 C12orf43 C12orf57
C12orf76 C14orf119 C14orf39 C14orf93 C15orf32 C15orf40 C15orf61 C16orf46 C16orf78 C16orf86 C16orf89 C17orf58 C17orf75 C18ORF21 C18orf32 C19orf12 C19orf25 C19orf33 C19orf44 C19orf47 C19orf48P C19orf53 C1D C1GALT1 C1GALT1C1
C1orf115 C1orf116 C1orf122 C1ORF134 C1orf159 C1orf162 C1orf174 C1orf198 C1orf21 C1orf216 C1orf35 C1orf50 C1orf52 C1orf53 C1orf54 C1orf56 C1orf74 C1orf87 C1QA C1QB C1QBP C1QC C1QL2 C1QTNF1 C1QTNF12
C1QTNF6 C1QTNF7 C1R C1RL C1S C20orf202 C20orf96 C21orf140 C21orf91 C22orf23 C22orf39 C22orf46P C2CD2 C2CD2L C2CD3 C2CD5 C2orf42 C2orf68 C2orf69 C2orf76 C2orf81 C3 C3AR1 C3orf18 C3orf38
C3orf52 C3orf62 C3orf70 C4orf33 C4orf36 C4orf46 C4orf51 C5 C5AR1 C5orf15 C5orf22 C5orf24 C5orf52 C5orf63 C6 C6orf120 C6orf132 C6orf136 C6orf58 C6orf62 C6orf89 C7 C7orf25 C7orf57 C8G
C8orf33 C8orf44 C8orf48 C8orf58 C8orf76 C8orf82 C9 C9IZ59 C9J1J8 C9J9V8 C9JYP6 C9orf40 C9orf43 C9orf72 C9orf78 C9orf85 CA11 CA12 CA13 CA14 CA2 CA3 CA4 CA5B CA9
CAAP1 CAB39 CAB39L CABCOCO1 CABIN1 CABLES1 CABLES2 CABP1 CABP7 CACFD1 CACHD1 CACNA1C CACNA1D CACNA1H CACNA1S CACNA2D1 CACNA2D2 CACNA2D3 CACNB1 CACNB2 CACNB3 CACNB4 CACNG3 CACNG5 CACTIN
CACUL1 CACYBP CAD CADM1 CADM2 CADM3 CADM4 CADPS2 CAGE1 CALB1 CALCA CALCB CALCOCO1 CALCOCO2 CALCRL CALD1 CALHM1 CALHM2 CALM1 CALM2 CALM3 CALML3 CALML4 CALN1 CALR
CALU CAMK1 CAMK1D CAMK2D CAMK2G CAMK2N1 CAMK2N2 CAMKK1 CAMKK2 CAMKMT CAMLG CAMP CAMSAP1 CAMSAP2 CAMSAP3 CAMTA1 CAMTA2 CAND1 CAND2 CANT1 CANX CAP1 CAP2 CAPG CAPN1
CAPN10 CAPN11 CAPN12 CAPN13 CAPN15 CAPN2 CAPN3 CAPN5 CAPN7 CAPNS1 CAPRIN1 CAPRIN2 CAPS CAPS2 CAPSL CAPZA1 CAPZA2 CAPZB CARD10 CARD11 CARD14 CARD16 CARD19 CARD6 CARD8
CARF CARHSP1 CARINH CARM1 CARMIL1 CARMIL2 CARMIL3 CARNMT1 CARNS1 CARS1 CARS2 CARTPT CASC3 CASD1 CASK CASKIN2 CASP1 CASP10 CASP2 CASP3 CASP4 CASP6 CASP7 CASP8 CASP9
CASQ2 CASS4 CAST CASTOR1 CASZ1 CAT CATIP CATSPER2 CATSPERE CATSPERG CATSPERQ CATSPERT CATSPERZ CAV1 CAV2 CAVIN1 CAVIN2 CAVIN3 CBFA2T2 CBFB CBL CBLB CBLIF CBLL1 CBLL2
CBR1 CBR4 CBS CBX1 CBX2 CBX3 CBX4 CBX5 CBX6 CBX7 CBX8 CBY1 CC2D1A CC2D1B CC2D2A CCAR1 CCAR2 CCBE1 CCDC102A CCDC102B CCDC106 CCDC107 CCDC110 CCDC112 CCDC117
CCDC12 CCDC120 CCDC121 CCDC122 CCDC124 CCDC125 CCDC126 CCDC127 CCDC13 CCDC134 CCDC137 CCDC138 CCDC14 CCDC140 CCDC142 CCDC144NL CCDC146 CCDC148 CCDC149 CCDC150 CCDC157 CCDC159 CCDC163 CCDC167 CCDC170
CCDC171 CCDC172 CCDC174 CCDC178 CCDC18 CCDC180 CCDC182 CCDC184 CCDC186 CCDC191 CCDC22 CCDC24 CCDC25 CCDC28A CCDC28B CCDC3 CCDC30 CCDC32 CCDC34 CCDC38 CCDC39 CCDC40 CCDC43 CCDC47 CCDC50
CCDC51 CCDC57 CCDC59 CCDC6 CCDC61 CCDC62 CCDC63 CCDC66 CCDC68 CCDC69 CCDC7 CCDC71 CCDC73 CCDC74A CCDC74B CCDC77 CCDC78 CCDC8 CCDC80 CCDC82 CCDC83 CCDC85A CCDC85B CCDC85C CCDC86
CCDC88A CCDC88C CCDC9 CCDC90B CCDC91 CCDC92 CCDC93 CCDC97 CCDC9B CCER1 CCL14 CCL15-CCL14 CCL18 CCL19 CCL2 CCL21 CCL27 CCL28 CCL3 CCL3L1 CCL4 CCL4L1 CCL5 CCM2 CCM2L
CCN1 CCN2 CCN3 CCNB1 CCNB1IP1 CCNB3 CCNC CCND1 CCND2 CCND3 CCNDBP1 CCNE1 CCNG1 CCNG2 CCNH CCNI CCNI2 CCNJ CCNJL CCNK CCNL1 CCNL2 CCNO CCNP CCNQ
CCNT1 CCNT2 CCNY CCNYL1 CCP110 CCPG1 CCR6 CCS CCSAP CCSER1 CCSER2 CCT2 CCT3 CCT4 CCT5 CCT6A CCT6B CCT7 CCT8 CCZ1B CD109 CD14 CD151 CD163 CD164
CD19 CD1B CD1E CD2 CD200 CD209 CD22 CD248 CD27 CD274 CD276 CD2AP CD2BP2 CD300E CD300LG CD302 CD320 CD34 CD36 CD37 CD3D CD3E CD4 CD40 CD44
CD46 CD47 CD48 CD5 CD52 CD53 CD55 CD58 CD59 CD6 CD63 CD68 CD69 CD72 CD74 CD79A CD79B CD81 CD82 CD83 CD84 CD86 CD8A CD9 CD93
CD96 CD99 CD99L2 CDA CDADC1 CDAN1 CDC123 CDC14A CDC14B CDC16 CDC20 CDC23 CDC25A CDC25B CDC25C CDC26 CDC27 CDC34 CDC37 CDC37L1 CDC40 CDC42 CDC42BPA CDC42BPG CDC42EP1
CDC42EP2 CDC42EP3 CDC42EP4 CDC42EP5 CDC42SE1 CDC42SE2 CDC50A CDC50B CDC5L CDC6 CDC73 CDCA3 CDCA4 CDCA7L CDCP1 CDH1 CDH11 CDH13 CDH16 CDH19 CDH2 CDH22 CDH24 CDH4 CDH5
CDH6 CDH9 CDHR1 CDHR3 CDIN1 CDIP1 CDIPT CDK1 CDK10 CDK11A CDK12 CDK13 CDK14 CDK16 CDK17 CDK18 CDK19 CDK2 CDK20 CDK2AP1 CDK2AP2 CDK4 CDK5 CDK5R1 CDK5RAP1
CDK5RAP2 CDK5RAP3 CDK6 CDK7 CDK8 CDK9 CDKAL1 CDKL1 CDKL2 CDKL3 CDKL5 CDKN1A CDKN1B CDKN1C CDKN2AIP CDKN2B CDKN2C CDKN2D CDNF CDO1 CDON CDPF1 CDR2 CDRT15 CDRT4
CDS1 CDS2 CDV3 CDYL CDYL2 CEACAM1 CEACAM19 CEACAM5 CEACAM6 CEBPB CEBPD CEBPG CEBPZ CEBPZOS CECR2 CELF1 CELF2 CELF3 CELF4 CELF5 CELF6 CELSR1 CELSR2 CEMIP2 CEMP1
CENATAC CEND1 CENPA CENPB CENPBD1P CENPC CENPH CENPK CENPL CENPN CENPO CENPQ CENPS-CORT CENPT CENPU CENPV CENPW CEP104 CEP112 CEP120 CEP126 CEP128 CEP131 CEP135 CEP15
CEP152 CEP162 CEP164 CEP170 CEP170B CEP19 CEP192 CEP20 CEP250 CEP290 CEP295 CEP350 CEP41 CEP43 CEP44 CEP57 CEP57L1 CEP63 CEP68 CEP70 CEP72 CEP76 CEP78 CEP83 CEP85
CEP85L CEP89 CEP97 CEPT1 CER1 CERCAM CERK CERKL CERS2 CERS3 CERS4 CERS5 CERS6 CERT1 CES1 CES2 CES3 CES4A CETN2 CETN3 CETP CFAP100 CFAP119 CFAP126 CFAP144
CFAP144P1 CFAP20 CFAP210 CFAP221 CFAP251 CFAP263 CFAP298 CFAP299 CFAP300 CFAP36 CFAP410 CFAP418 CFAP43 CFAP44 CFAP45 CFAP46 CFAP47 CFAP53 CFAP54 CFAP58 CFAP65 CFAP68 CFAP69 CFAP70 CFAP91
CFAP92 CFAP96 CFAP97 CFAP97D1 CFB CFD CFDP1 CFH CFHR1 CFI CFL1 CFL2 CFLAR CFTR CGAS CGGBP1 CGN CGNL1 CGRRF1 CHAC2 CHADL CHAF1A CHAF1B CHAMP1 CHCHD1
CHCHD2 CHCHD3 CHCHD4 CHCHD5 CHCHD6 CHCHD7 CHCT1 CHD1 CHD1L CHD2 CHD3 CHD4 CHD6 CHD7 CHD8 CHD9 CHDH CHEK2 CHERP CHFR CHGA CHGB CHI3L2 CHIC1 CHIC2
CHID1 CHIT1 CHKA CHL1 CHLSN CHM CHML CHMP1A CHMP2A CHMP2B CHMP3 CHMP4A CHMP4B CHMP4C CHMP5 CHMP6 CHMP7 CHN1 CHN2 CHORDC1 CHP1 CHPF CHPF2 CHPT1 CHRAC1
CHRD CHRDL1 CHRFAM7A CHRM2 CHRM3 CHRM4 CHRNA3 CHRNA7 CHRNB1 CHRNB2 CHST1 CHST10 CHST11 CHST12 CHST14 CHST15 CHST2 CHST3 CHST7 CHST8 CHST9 CHSY1 CHSY3 CHTF18 CHTF8
CHTOP CHUK CHURC1-FNTB CIAO1 CIAO2A CIAO2B CIAO3 CIAPIN1 CIART CIB1 CIB2 CIBAR1 CIC CIDEB CIITA CILK1 CILP CILP2 CIMAP1A CIMAP1B CIMAP3 CIMIP2A CIMIP2C CIMIP6 CINP
CIP2A CIPC CIRBP CIRSR CISD1 CISD2 CISD3 CISH CIT CITED1 CITED2 CITED4 CIZ1 CKAP2 CKAP4 CKAP5 CKB CKLF CKM CKMT1B CKMT2 CKS2 CLASP1 CLASP2 CLASRP
CLBA1 CLCC1 CLCF1 CLCN2 CLCN3 CLCN4 CLCN5 CLCN6 CLCN7 CLCNKA CLCNKB CLDN1 CLDN12 CLDN15 CLDN16 CLDN3 CLDN4 CLDN5 CLDN7 CLDN8 CLDND1 CLEC12A CLEC14A CLEC16A CLEC18C
CLEC1A CLEC2B CLEC2D CLEC3A CLEC3B CLEC4E CLEC4F CLEC4G CLEC7A CLGN CLHC1 CLIC1 CLIC2 CLIC3 CLIC4 CLIC5 CLIC6 CLINT1 CLIP1 CLIP2 CLIP3 CLIP4 CLK1 CLK2 CLK3
CLK4 CLMB CLMN CLMP CLN3 CLN5 CLN6 CLN8 CLNK CLNS1A CLOCK CLP1 CLPB CLPP CLPS CLPTM1 CLPTM1L CLPX CLSTN1 CLSTN3 CLTA CLTB CLTC CLTCL1 CLTRN
CLU CLUH CLUL1 CLVS2 CLYBL CMAS CMBL CMC1 CMC2 CMC4 CMIP CMKLR1 CMPK1 CMPK2 CMSS1 CMTM3 CMTM4 CMTM5 CMTM6 CMTM7 CMTM8 CMTR1 CMTR2 CMYA5 CNBP
CNDP1 CNDP2 CNEP1R1 CNGA2 CNGB3 CNIH1 CNIH3 CNIH4 CNKSR1 CNKSR3 CNMD CNN1 CNN2 CNN3 CNNM1 CNNM2 CNNM3 CNNM4 CNOT1 CNOT10 CNOT11 CNOT12 CNOT2 CNOT3 CNOT4
CNOT6 CNOT6L CNOT7 CNOT8 CNOT9 CNP CNPPD1 CNPY2 CNPY3 CNPY4 CNRIP1 CNST CNTFR CNTLN CNTN1 CNTN2 CNTN3 CNTN4 CNTN5 CNTN6 CNTNAP1 CNTRL CNTROB COA1 COA3
COA4 COA5 COA6 COA7 COASY COBL COBLL1 COG1 COG2 COG3 COG4 COG5 COG6 COG7 COG8 COIL COL11A1 COL11A2 COL12A1 COL13A1 COL14A1 COL15A1 COL16A1 COL17A1 COL18A1
COL19A1 COL1A1 COL1A2 COL21A1 COL23A1 COL24A1 COL25A1 COL27A1 COL28A1 COL3A1 COL4A1 COL4A2 COL4A3 COL4A4 COL4A5 COL5A1 COL5A2 COL5A3 COL6A1 COL6A2 COL6A3 COL6A5 COL8A1 COL8A2 COL9A2
COL9A3 COLCA1 COLEC10 COLEC11 COLEC12 COLGALT1 COLGALT2 COMMD1 COMMD10 COMMD2 COMMD3 COMMD4 COMMD5 COMMD6 COMMD7 COMMD8 COMMD9 COMP COMT COMTD1 COP1 COPA COPB1 COPB2 COPE
COPG1 COPG2 COPRS COPS2 COPS3 COPS4 COPS5 COPS6 COPS7A COPS7B COPS8 COPS9 COPZ1 COPZ2 COQ10A COQ10B COQ2 COQ3 COQ4 COQ5 COQ6 COQ7 COQ8A COQ8B COQ9
CORO1A CORO1B CORO1C CORO2A CORO2B CORO6 CORO7-PAM16 COTL1 COX10 COX11 COX14 COX15 COX16 COX17 COX18 COX20 COX4I1 COX4I2 COX5A COX5B COX6A1 COX6A1P2 COX6B1 COX6C COX7A1
COX7A2 COX7A2L COX7B COX7C COX8A COXFA4 COXFA4L2 COXFA4L3 CP CPAMD8 CPAP CPD CPE CPEB1 CPEB2 CPEB3 CPEB4 CPED1 CPLANE1 CPLANE2 CPM CPN2 CPNE1 CPNE2 CPNE3
CPNE4 CPNE6 CPNE8 CPNE9 CPOX CPPED1 CPQ CPS1 CPSF1 CPSF2 CPSF3 CPSF4 CPSF6 CPSF7 CPT1A CPT1B CPT2 CPTP CPVL CPXCR1 CPXM1 CPXM2 CRABP1 CRABP2 CRACDL
CRACR2B CRADD CRAMP1 CRAT CRB3 CRBN CRCP CREB1 CREB3 CREB3L1 CREB3L2 CREB3L3 CREB3L4 CREB5 CREBBP CREBL2 CREBRF CREBZF CREG1 CRELD1 CRELD2 CREM CRHBP CRIM1 CRIP1
CRIP2 CRIP3 CRIPAK CRIPT CRISP1 CRISP2 CRISPLD1 CRISPLD2 CRK CRKL CRLF1 CRLF3 CRLS1 CRMP1 CRNKL1 CRNN CROCC CROT CRPPA CRTAC1 CRTAP CRTC1 CRTC2 CRTC3 CRY1
CRY2 CRYAB CRYBB3 CRYBG1 CRYBG3 CRYGN CRYGS CRYL1 CRYZ CRYZL1 CS CSAD CSDE1 CSE1L CSF1 CSF1R CSF2RA CSF3R CSGALNACT1 CSGALNACT2 CSH2 CSK CSKMT CSMD3 CSN2
CSNK1A1 CSNK1D CSNK1E CSNK1G1 CSNK1G2 CSNK1G3 CSNK2A1 CSNK2A2 CSNK2B CSPG4 CSPP1 CSRNP1 CSRNP2 CSRNP3 CSRP1 CSRP2 CSRP3 CST1 CST3 CST6 CSTB CSTF1 CSTF2 CSTF2T CSTF3
CSTPP1 CTAGE4 CTAGE8 CTBP1 CTBP2 CTBS CTC1 CTCF CTDNEP1 CTDP1 CTDSP1 CTDSP2 CTDSPL CTDSPL2 CTF1 CTH CTHRC1 CTIF CTNNA1 CTNNAL1 CTNNB1 CTNNBIP1 CTNNBL1 CTNND1 CTNND2
CTNS CTPS1 CTPS2 CTR9 CTSA CTSB CTSC CTSD CTSE CTSF CTSH CTSK CTSL CTSS CTSW CTSZ CTTN CTTNBP2 CTTNBP2NL CTU2 CTXN2 CUBN CUEDC1 CUEDC2 CUL1
CUL2 CUL3 CUL4A CUL4B CUL5 CUL7 CUL9 CUTA CUTC CUX1 CUX2 CWC22 CWC25 CWC27 CWF19L1 CWF19L2 CWH43 CX3CL1 CX3CR1 CXADR CXCL10 CXCL11 CXCL12 CXCL14 CXCL16
CXCL2 CXCL8 CXCL9 CXCR2 CXCR4 CXorf38 CXXC1 CXXC4 CXXC5 CYB561 CYB561A3 CYB561D1 CYB561D2 CYB5A CYB5B CYB5D1 CYB5D2 CYB5R1 CYB5R2 CYB5R3 CYB5R4 CYB5R5 CYBA CYBB CYBC1
CYBRD1 CYC1 CYCS CYFIP1 CYFIP2 CYGB CYLC1 CYLD CYP17A1 CYP20A1 CYP26B1 CYP27A1 CYP27B1 CYP2A13 CYP2A7 CYP2D6 CYP2E1 CYP2R1 CYP2U1 CYP39A1 CYP4B1 CYP4F11 CYP4F12 CYP4F2 CYP4V2
CYP4X1 CYP51A1 CYP7B1 CYREN CYRIA CYRIB CYS1 CYSLTR1 CYSLTR2 CYSTM1 CYTH1 CYTH2 CYTH3 CYTH4 CYTIP CYYR1 CZIB D2HGDH D3DNK7 D6RB28 D6REZ9 D6RHG8 DAAM1 DAAM2 DAB1
DAB2 DAB2IP DACH1 DACT1 DAD1 DAG1 DAGLB DALRD3 DAP DAP3 DAPK1 DAPK2 DAPK3 DAPL1 DARS1 DARS2 DAW1 DAXX DAZAP1 DAZAP2 DBF4 DBF4B DBI DBN1 DBNDD1
DBNDD2 DBNL DBP DBR1 DBT DBX1 DCAF1 DCAF10 DCAF11 DCAF12 DCAF13 DCAF15 DCAF16 DCAF17 DCAF4 DCAF4L1 DCAF5 DCAF6 DCAF7 DCAF8 DCAKD DCBLD1 DCBLD2 DCDC1 DCDC2
DCHS1 DCHS2 DCK DCLK1 DCLK2 DCLK3 DCLRE1A DCLRE1B DCLRE1C DCN DCP1B DCP2 DCPH1 DCPS DCST1 DCT DCTD DCTN1 DCTN2 DCTN3 DCTN4 DCTN5 DCTN6 DCTPP1 DCUN1D1
DCUN1D2 DCUN1D3 DCUN1D4 DCUN1D5 DCXR DDA1 DDAH1 DDAH2 DDB1 DDB2 DDC DDHD1 DDHD2 DDI1 DDI2 DDIT3 DDIT4 DDN DDOST DDR1 DDR2 DDRGK1 DDT DDTL DDX1
DDX10 DDX17 DDX18 DDX19A DDX19B DDX20 DDX21 DDX23 DDX24 DDX25 DDX27 DDX28 DDX31 DDX39A DDX39B DDX3X DDX3Y DDX4 DDX41 DDX42 DDX46 DDX47 DDX49 DDX5 DDX50
DDX51 DDX52 DDX53 DDX54 DDX55 DDX56 DDX59 DDX6 DDX60 DDX60L DEAF1 DECR1 DECR2 DEDD DEDD2 DEF6 DEF8 DEFB108B DEFB112 DEFB118 DEGS1 DEK DELE1 DEMA1 DENND10
DENND1A DENND1B DENND1C DENND2A DENND2B DENND2C DENND2D DENND3 DENND4A DENND4B DENND4C DENND5A DENND5B DENND6A DENND6B DENR DEPDC1 DEPDC1B DEPDC4 DEPDC5 DEPP1 DEPTOR DERA DERL1 DERL2
DERL3 DES DESI1 DESI2 DET1 DEUP1 DEXI DFFA DFFB DGAT1 DGAT2 DGAT2L6 DGCR2 DGCR6 DGCR6L DGCR8 DGKA DGKD DGKE DGKI DGKQ DGKZ DGLUCY DGUOK DHAS1
DHCR24 DHCR7 DHDDS DHDH DHFR DHFR2 DHODH DHPS DHRS1 DHRS11 DHRS12 DHRS13 DHRS3 DHRS4 DHRS4L2 DHRS7 DHRS7B DHRSX DHTKD1 DHX15 DHX16 DHX29 DHX30 DHX32 DHX33
DHX34 DHX35 DHX36 DHX37 DHX38 DHX40 DHX57 DHX58 DHX8 DHX9 DIABLO DIAPH1 DIAPH2 DICER1 DIDO1 DIMT1 DIO1 DIO2 DIP2A DIP2B DIP2C DIPK1A DIPK1B DIPK1C DIPK2A
DIPK2B DIRAS1 DIRAS2 DIRAS3 DIRC1 DIS3 DIS3L DIS3L2 DISC1 DISP1 DISP2 DIXDC1 DKC1 DKK3 DLAT DLC1 DLD DLEU1 DLG1 DLG2 DLG3 DLG4 DLG5 DLGAP4 DLK1
DLL1 DLL3 DLL4 DLST DLX3 DLX4 DLX5 DLX6 DMAC1 DMAC2 DMAC2L DMAP1 DMD DMGDH DMKN DMPK DMRT2 DMRT3 DMRTA1 DMRTA2 DMRTB1 DMTF1 DMTN DMWD DMXL1
DMXL2 DNAAF1 DNAAF10 DNAAF11 DNAAF2 DNAAF3 DNAAF5 DNAAF6 DNAAF9 DNAH1 DNAH11 DNAH14 DNAH17 DNAH3 DNAH6 DNAH7 DNAI3 DNAI4 DNAI7 DNAJA1 DNAJA2 DNAJA3 DNAJA4 DNAJB1 DNAJB11
DNAJB12 DNAJB14 DNAJB2 DNAJB4 DNAJB5 DNAJB6 DNAJB9 DNAJC1 DNAJC10 DNAJC11 DNAJC13 DNAJC14 DNAJC15 DNAJC16 DNAJC17 DNAJC18 DNAJC19 DNAJC2 DNAJC21 DNAJC22 DNAJC24 DNAJC25 DNAJC25-GNG10 DNAJC27 DNAJC28
DNAJC3 DNAJC30 DNAJC4 DNAJC5 DNAJC5G DNAJC6 DNAJC7 DNAJC8 DNAJC9 DNAL1 DNAL4 DNALI1 DNASE1 DNASE1L1 DNASE1L3 DNASE2 DNHD1 DNLZ DNM1 DNM1L DNM2 DNM3 DNMBP DNMT1 DNMT3A
DNMT3L DNPEP DNPH1 DNTTIP1 DNTTIP2 DOCK1 DOCK10 DOCK11 DOCK2 DOCK3 DOCK4 DOCK5 DOCK6 DOCK7 DOCK8 DOCK9 DOHH DOK1 DOK4 DOK5 DOK6 DOK7 DOLK DOLPP1 DOP1A
DOP1B DORIP1 DOT1L DPAGT1 DPCD DPEP1 DPEP2 DPF2 DPH1 DPH2 DPH3 DPH5 DPH6 DPH7 DPM1 DPM2 DPM3 DPP4 DPP6 DPP7 DPP8 DPP9 DPPA5 DPT DPY19L1
DPY19L2 DPY19L3 DPY19L4 DPY30 DPYD DPYSL2 DPYSL3 DR1 DRAM1 DRAM2 DRAP1 DRC1 DRC11 DRC2 DRC3 DRC4 DRC8 DRC9 DRG1 DRG2 DROSHA DSC2 DSC3 DSCR4 DSE
DSEL DSG1 DSG2 DSN1 DSP DSPP DST DSTN DSTYK DTD1 DTD2 DTL DTNA DTNB DTNBP1 DTWD1 DTWD2 DTX1 DTX3 DTX3L DTX4 DTYMK DUOX1 DUOX2 DUOXA1
DUOXA2 DUS1L DUS2 DUS3L DUS4L DUSP1 DUSP10 DUSP11 DUSP12 DUSP14 DUSP15 DUSP16 DUSP18 DUSP19 DUSP2 DUSP22 DUSP23 DUSP26 DUSP28 DUSP29 DUSP3 DUSP5 DUSP6 DUSP7 DUT
DUXB DVL1 DVL2 DVL3 DXO DYDC1 DYDC2 DYM DYNC1H1 DYNC1I1 DYNC1I2 DYNC1LI1 DYNC1LI2 DYNC2H1 DYNC2I1 DYNC2I2 DYNC2LI1 DYNLL1 DYNLL2 DYNLRB1 DYNLRB2 DYNLT1 DYNLT2 DYNLT2B DYNLT3
DYRK1A DYRK1B DYRK2 DYRK3 DYRK4 DYSF DZANK1 DZIP1 DZIP1L DZIP3 E2F3 E2F4 E2F5 E2F6 E4F1 E7EQL1 E9PJI5 EAF1 EAF2 EAPP EARS2 EBAG9 EBF1 EBF2 EBF3
EBF4 EBNA1BP2 EBP EBPL ECD ECE1 ECE2 ECH1 ECHDC1 ECHDC2 ECHDC3 ECHS1 ECI1 ECI2 ECM1 ECM2 ECPAS ECRG4 ECSIT ECT2 EDA EDA2R EDARADD EDC3 EDC4
EDEM1 EDEM2 EDEM3 EDF1 EDIL3 EDN1 EDN3 EDNRA EDNRB EDRF1 EEA1 EED EEF1A1 EEF1A2 EEF1AKMT1 EEF1AKMT2 EEF1AKMT3 EEF1B2 EEF1D EEF1E1 EEF2 EEF2K EEF2KMT EEFSEC EEIG1
EEIG2 EEPD1 EFCAB11 EFCAB13 EFCAB14 EFCAB6 EFCAB7 EFEMP1 EFEMP2 EFHC1 EFHC2 EFHD1 EFHD2 EFL1 EFNA1 EFNA4 EFNA5 EFNB1 EFNB2 EFR3A EFR3B EFS EFTUD2 EGF EGFL7
